microRNA set: toxin biosynthetic process
Species: Homo sapiens
Database: miEAA, miRPathDB GO Biological process mature

microRNAs (4):
- hsa-miR-324-5p
- hsa-miR-4667-5p
- hsa-miR-4700-5p
- hsa-miR-8089
